PIP(22:5(4Z,7Z,10Z,13Z,16Z)/16:0)
Homo sapiens, Harmonizome dataset HMDB Metabolites of Enzymes

Link: http://www.hmdb.ca/metabolites/HMDB10029
Set type: metabolite
Association: protein-metabolite associations by manual literature curation
Measurement: association by literature curation

Genes (80):
ATP11A, PLCD3, ATP9A, PLCB1, PIP4P2, ASAP1, PISD, PITPNA, PLCB2, PLCH1, PIGB, PIGL, ACAP1, PITPNC1, TPTE2, PIGG, PLCXD3, PLSCR3, PLCB3, INPPL1, PTEN, PIGU, PITPNM3, PLSCR1, PLSCR2,
ATP10B, PLCG1, PIGC, PIGZ, PTDSS1, PLTP, PIGF, CAVIN2, ATP8B3, PIGY, PIGW, PIK3CD, PREX1, PLSCR5, PIGA, PIK3C3, INPP5D, PLCXD2, PIGT, PITPNM2, PIGV, PIGO, PIK3CB, PLSCR4, ATP11B,
ATP8A2, PIGN, PLCD4, PLCXD1, ATP11C, PIGH, PIK3CA, PIK3CG, PIP4P1, PIGM, PLCG2, PIGX, ATP8B1, PLCD1, ATP8B2, PIGQ, PITPNB, PLCE1, PLCH2, PLA1A, ATP8A1, PLCB4, ATP10D, ATP8B4, PLEKHA8,
PIGS, PLCZ1, PTDSS2, PITPNM1, ATP10A
